Curated Gene Ontology annotations of one organism
Evidence codes: EXP inferred from experiment

extracellular region (cellular component, GO:0005576)
- P01393 (Alpha-elapitoxin-Djk2a): located in, EXP PMID:4204636
- C0HLA8 (Mambaquaretin-5): located in, EXP PMID:35122240
- P01406 (Toxin S5C4): located in, EXP PMID:669583
- P01419 (Toxin S5C10): located in, EXP PMID:465532
- P01407 (Synergistic-type venom protein S2C4): located in, EXP PMID:437703
- P01413 (Toxin S5C1): located in, EXP PMID:465532
- P25683 (Toxin S4C8): located in, EXP PMID:7428994
- P28375 (Dendroaspin): located in, EXP PMID:1591238
- P01417 (Short neurotoxin 1): located in, EXP PMID:4204636

Organism: Dendroaspis jamesoni kaimosae
